# 2'-HYDROXYCHALCONE

Organism: Homo sapiens
Source: DGIdb

Targets (6):
- VDR (vitamin D receptor): DTC
- CRYZ (crystallin zeta): DTC
- EHMT2 (euchromatic histone lysine methyltransferase 2): DTC
- NFE2L2 (NFE2 like bZIP transcription factor 2): DTC
- ABCB1 (ATP binding cassette subfamily B member 1): DTC
- GMNN (geminin DNA replication inhibitor): DTC
